# addition

Organism: Homo sapiens
Source: Harmonizome dataset GeneRIF Biological Term Annotations
Set type: biological term
Association: gene-biological term associations from literature-supported statements describing functions of genes
Measurement: association by literature curation

Genes (1072):
AAAS, ABCB1, ABCB11, ABCB4, ABCC1, ABCG2, ABL1, ABL2, ACAT1, ACE, ACKR3, ADA, ADAM12, ADCY6, ADCYAP1, ADGRL4, ADIPOQ, ADM, ADRB1, ADRB2, AFTPH, AGPS, AGRP, AGTR1, AHCYL1,
AHSG, AICDA, AJUBA, AKAP12, AKT1, AKT2, ALDOA, ALK, AMOT, AMY1A, ANGPTL2, ANO1, ANPEP, ANXA2, ANXA6, ANXA7, AP1B1, AP2M1, AP3B1, AP4M1, APAF1, APC, APEX1, APOA1, APOA4,
APOA5, APOB, APOBEC3C, APOBEC3F, APOBEC3G, APOE, APP, AQP9, AR, ARF6, ARHGAP35, ARHGDIA, ARHGEF7, ARL15, ASNS, ATL1, ATM, ATP1A3, ATP5MC1, ATR, AVP, AXL, AZGP1, B2M, B3GNT8,
BACE1, BAG1, BAK1, BAMBI, BAX, BBC3, BCL10, BCL2, BCL2L1, BCL2L11, BCR, BDKRB2, BDNF, BFSP2, BIRC3, BMP3, BPTF, BRAF, BRCA1, BRCA2, BRD4, BST2, BTF3, BTN3A1, BTNL2,
BUB3, C1GALT1, C3, CA2, CA7, CACNA1A, CADM1, CASP1, CASP3, CASP8, CASP9, CASR, CAT, CAV1, CAV2, CBFA2T3, CBS, CBX1, CC2D1A, CCK, CCKAR, CCKBR, CCL2, CCL20, CCL3,
CCL3L1, CCL4, CCL7, CCN1, CCNA2, CCND3, CCNE1, CCP110, CCR2, CCR5, CD209, CD274, CD276, CD320, CD34, CD40, CD40LG, CD44, CD55, CD80, CD81, CD86, CDC25A, CDC42, CDH1,
CDH13, CDH5, CDK1, CDK11A, CDK2, CDK5, CDK6, CDKN1A, CDKN1B, CDKN2A, CDKN2D, CDX2, CEACAM6, CEBPA, CEBPB, CENPF, CETP, CFB, CFH, CFLAR, CFTR, CGA, CGB5, CHAD, CHI3L1,
CHN1, CHN2, CHRDL1, CHUK, CIP2A, CKB, CKS1B, CLDN4, CLDN5, CLDN7, CLEC4G, CLEC4M, CLIC1, CLIC4, CLN6, CLU, CNMD, CNR1, CNTNAP2, COASY, COIL, COL12A1, COL14A1, COL1A1, COL3A1,
COL5A1, COL6A1, COL8A1, COMMD1, COMP, COMT, COPS5, CPAP, CPB2, CPSF6, CREB1, CRKL, CRP, CRYAA, CRYAB, CSF1, CSF2, CST3, CST7, CTCF, CTNNB1, CTSB, CTSD, CTTN, CUL4A,
CX3CL1, CXADR, CXCL1, CXCL10, CXCL12, CXCL5, CXCL8, CXCR3, CXCR4, CYBA, CYBB, CYC1, CYP19A1, CYP27B1, CYP2C9, CYP2D6, CYP2E1, CYP3A4, CYP46A1, CYP4F2, CYP8B1, DAB2, DAPK1, DCAF4L2, DCN,
DCTN1, DDB1, DDC, DDX21, DDX5, DEFB1, DEFB103B, DEFB126, DEFB4A, DGKB, DICER1, DKK1, DKK3, DLC1, DLD, DLX4, DNA2, DNAJB11, DNASE1, DNMT1, DNMT3B, DPP4, DRD1, DRD2, DRD3,
DRD4, DSP, DTNBP1, DVL1, DYSF, E2F1, E2F3, ECM1, EDC4, EDN1, EDNRA, EEF1G, EFEMP1, EFTUD2, EGF, EGFR, EHF, EIF2AK2, EIF4EBP1, ELL2, ENPP1, EP300, EPAS1, EPB41, EPO,
EPYC, ERBB2, ERCC3, ERRFI1, ESR1, ESR2, ETS1, EWSR1, EXT1, EXT2, F11R, F13A1, F2, F2R, F7, F8, F9, FABP3, FABP4, FANCG, FASLG, FBN1, FBXW7, FERMT3, FGA,
FGF1, FGF2, FGF20, FGF21, FGF23, FGF9, FGFR1, FGFR2, FGFR3, FHIT, FIG4, FILIP1L, FKRP, FLG, FLI1, FLT1, FLT3, FLT3LG, FLT4, FN1, FNDC3B, FOLR1, FOS, FOSB, FOXC1,
FOXD3, FOXE1, FOXO1, FOXO3, FOXP3, FPGS, FSCN1, FTO, FUBP1, FUBP3, FURIN, FUT1, GABRA2, GABRA6, GABRB2, GAD1, GADD45G, GAL, GALNT1, GATA1, GATA2, GATA3, GBP1, GCG, GCGR,
GCK, GDF10, GDNF, GFI1B, GGCX, GH1, GHR, GHRL, GHSR, GJA1, GJA3, GJB2, GLRA1, GMNN, GNLY, GOLGA2, GP1BA, GP6, GPI, GPX1, GPX4, GRB10, GRB2, GRIN1, GRIN2B,
GRIN3A, GRM1, GRM3, GRM6, GRN, GSK3B, GSN, GSTA1, GSTM1, GSTP1, GSTT1, GTF2B, H2AX, HAMP, HAO1, HAS3, HAX1, HBB, HCRT, HCRTR1, HDAC5, HDAC6, HGF, HIF1A, HK3,
HLA-A, HLA-B, HLA-C, HLA-DQA1, HLA-DRB1, HLA-DRB3, HNF1A, HNF1B, HNF4A, HNRNPA2B1, HNRNPC, HOXB3, HOXB7, HOXD13, HOXD3, HPGD, HRAS, HSD17B2, HSF1, HSP90AA1, HSPA1A, HSPA5, HSPA8, HTRA2, HUS1,
IAPP, ICMT, ID2, IDH1, IFITM1, IFNA1, IFNA2, IFNG, IGBP1, IGF1, IGF1R, IGF2, IGF2BP3, IGFBP2, IGFBP3, IGFBP7, IHH, IKBKB, IL10, IL15, IL17A, IL17F, IL18, IL1A, IL1B,
IL2, IL21, IL23R, IL24, IL27, IL3, IL33, IL36A, IL36B, IL36G, IL4, IL4R, IL6, IL6ST, IL7, INHBA, INS, INSR, IRAK1, IRF3, IRF4, IRF7, IRX1, ISG15, ITGA2B,
ITGA4, ITGAL, ITGAV, ITGB1, ITGB2, ITGB3, IZUMO1, JAK2, JUN, KAT2B, KCNA2, KCNA3, KCND3, KCNQ1, KCTD5, KDM1A, KDR, KEAP1, KERA, KIF1B, KIF3A, KIR2DL1, KIR2DS2, KIR2DS4, KIR3DL1,
KIR3DS1, KIT, KLB, KLF2, KLK3, KLRK1, KMT2A, KRAS, KRT14, KRT16, KRT17, KRT6A, LAIR1, LAT, LCK, LEFTY2, LEP, LEPR, LGALS1, LGALS3, LHCGR, LIF, LIPG, LMO2, LNPEP,
LPAR1, LPCAT1, LPCAT2, LPL, LRP1, LRP6, LTA, LTBP4, LUM, LYST, MAD1L1, MAF, MAFA, MAMLD1, MAP1S, MAP2K1, MAP2K6, MAP3K14, MAP3K7, MAPK14, MAPRE1, MAPT, MASP1, MASP2, MAVS,
MBL2, MBOAT4, MC3R, MC4R, MCOLN1, MCPH1, MDM2, MDM4, MECOM, MECP2, MED28, MEN1, MERTK, MET, MFN2, MFRP, MGAT5, MGST1, MICA, MID1, MIF, MIR10A, MIR122, MIR125A, MIR145,
MIR155, MIR16-1, MIR17, MIR184, MIR19A, MIR200A, MIR210, MIR223, MIR25, MIR27A, MIR29A, MIR29B1, MIR30D, MIR34A, MIR34B, MIR34C, MIR433, MKI67, MMP1, MMP10, MMP13, MMP2, MMP3, MMP9, MPO,
MPZ, MSLN, MST1R, MTA1, MTCH2, MTERF1, MTHFR, MTM1, MTMR6, MTTP, MUC1, MUC16, MUC2, MUC4, MUC5AC, MUS81, MYB, MYC, MYCN, MYD88, MYH6, MYO10, MYOD1, NCF1, NCOA3,
NEGR1, NEK2, NEWENTRY, NF1, NF2, NFKB1, NKX2-5, NKX3-1, NLGN1, NOD2, NOS1AP, NOS2, NOS3, NOTCH1, NPC1, NPPA, NPPB, NPY, NPY1R, NPY2R, NR0B1, NR0B2, NR1I2, NR1I3, NR3C1,
NR5A2, NRTN, NRXN1, NTN1, NUCLEOLIN, NUP85, NUP98, OCLN, ODAM, OGG1, OPN4, OPRM1, OPTN, ORAI1, OSM, OSTM1, P2RX2, P2RX4, PABPC1, PAFAH1B1, PAK1, PALB2, PARD6A, PARK7, PARL,
PARP1, PARVB, PATL1, PAWR, PAX2, PAX7, PAX8, PCBD1, PCSK9, PCYOX1, PDCD1, PDGFRA, PDGFRB, PDIA3, PDILT, PDP1, PDX1, PEA15, PEX14, PGF, PGLYRP1, PGR, PHB2, PHGDH, PHLDA1,
PHOX2B, PI4K2A, PIK3C2A, PIK3CA, PIK3CB, PIK3CG, PIK3R1, PIM1, PIM2, PINK1, PIP5K1A, PITX2, PKD1, PKD2, PKM, PKP1, PKP4, PLA2G4A, PLAT, PLAU, PLAUR, PLEC, PLEKHF1, PLG, PLK1,
PLOD2, PLXNA3, PMEL, PNPLA2, PNPLA3, PODXL, POLE, POLG, POLH, POLK, POLR2A, POLR2C, POMC, PON1, POR, POSTN, POU5F1B, PPA1, PPARD, PPARG, PPARGC1A, PPFIBP1, PPP2CA, PRDM1, PRDX2,
PRG2, PRKCB, PRKCD, PRKDC, PRKG2, PRMT1, PRNP, PROC, PROCR, PROK1, PROM1, PROS1, PRPF3, PRR4, PRTN3, PSEN1, PTBP1, PTER, PTGES, PTGS1, PTGS2, PTPN1, PTPN22, PTPRC, PTPRK,
PUF60, PWAR4, RAB11FIP3, RAB27A, RAC1, RAD1, RAD9A, RAMP1, RAPGEF3, RASGEF1B, RBFOX3, RBL1, RCAN1, RCC1, RCE1, RELA, REN, RETN, RFX6, RHAG, RHCE, RHOA, RHOBTB2, RIGI, RLBP1,
RNF11, RNF111, RNF168, RNF5, RPA1, RPS2, RTL1, RTN2, RUNX1, RUNX2, RUNX3, RUVBL2, RXRA, RYR1, RYR2, S100A4, S100G, SAMM50, SCN1A, SCN4A, SCN5A, SCO2, SCP2, SCRN1, SDHA,
SDHB, SEBOX, SEC23B, SECISBP2, SELE, SEMA3C, SEMA3F, SERPINA1, SERPINE1, SERPINI1, SETD7, SETX, SEZ6L, SF3A3, SF3B1, SFRP4, SFTPA1, SFTPA2, SFTPD, SGCE, SH2B1, SH2D1A, SH3GLB1, SHANK3, SHH,
SHOX, SIGMAR1, SIRT1, SIRT2, SKIL, SKP2, SLAMF1, SLC11A1, SLC14A1, SLC16A2, SLC17A9, SLC18A2, SLC19A1, SLC1A3, SLC26A3, SLC26A4, SLC29A1, SLC29A4, SLC40A1, SLC4A4, SLC5A9, SLC6A3, SLC6A4, SLC7A2, SLPI,
SMAD3, SMAD5, SMAD7, SMARCAL1, SMARCB1, SMARCD1, SMN1, SMNDC1, SMOX, SNCA, SNORD71, SNRPB, SNX6, SOAT2, SOD1, SOS1, SOX10, SOX2, SOX9, SP1, SPAST, SPHK1, SPI1, SPINK1, SPINT1,
SQSTM1, SRC, SRSF3, SSB, ST14, STAT1, STAT3, STAT5A, STAT5B, STK11, STK3, STK39, STRA6, STUB1, STX1A, SUPV3L1, SYK, SYNM, SYNPO2, SYNRG, SYVN1, TAFAZZIN, TAGLN, TAL1, TARDBP,
TAS1R3, TAS2R31, TAS2R43, TBCE, TBK1, TBP, TBX21, TCERG1, TCF12, TCF4, TCF7L2, TERT, TFDP2, TFPI, TGFB1, TGFB3, TGFBI, TGFBR1, TGFBR3, TGM2, THADA, THOC5, THPO, TICAM1, TIMP1,
TK1, TLK1, TLR2, TLR4, TLX1, TMC1, TMEM127, TMEM18, TMF1, TMPRSS11D, TMPRSS2, TMPRSS4, TNF, TNFRSF10A, TNFRSF10B, TNFRSF11B, TNFRSF19, TNFRSF1A, TNFRSF1B, TNFSF10, TNFSF11, TNFSF13, TNFSF13B, TNFSF14, TNS2,
TOP1, TP53, TP53BP2, TP63, TPI1, TPM1, TPM2, TPM3, TPM4, TRAFD1, TRAK1, TREM2, TRIB3, TRIM26, TRIM5, TRNT1, TRPA1, TRPM2, TRPV1, TRPV2, TRRAP, TSC1, TSC2, TSFM, TSHR,
TTN, TTR, TXN, TXNDC16, TXNRD1, U2AF1, U2AF2, UBASH3A, UBE2L3, UBR5, UGCG, UGT1A1, UGT1A9, UGT2B7, UPF3B, USP22, UTS2, VAMP2, VAV3, VCL, VDR, VEGFA, VEGFC, VEGFD, VHL,
VIM, VKORC1, VWF, WAS, WFDC1, WFDC2, WIPF1, WNK1, WNT1, WNT2B, WRN, WT1, XDH, XRCC3, XRCC5, YAP1, YWHAZ, ZBTB17, ZBTB7B, ZDHHC3, ZMIZ1, ZNF652
